# CSNK1E (casein kinase 1 epsilon)

Organism: Homo sapiens
Source: KEA3, PhosD.All library
Content: substrates predicted by PhosD

Predicted substrates (639):
ABL1, ABL2, ACVR1B, ADAR, AHI1, AHNAK, AHR, AIM2, AKAP8, AKT1, AKTIP, ALX4, ALYREF, AMPH, ANKRD17, ANKRD28, ANKRD6, AP1B1, AP2A1, AP2A2, AP2B1, AP3D1, APBB2, APC, APC2,
APPL1, ARHGAP32, ARHGEF1, ARHGEF2, ARHGEF39, ARHGEF4, ARMC8, ARNT, ASAP1, ATF2, ATM, ATR, AURKA, AURKB, AXIN1, AXIN2, BAG3, BAHD1, BARD1, BBX, BCL11A, BCL11B, BCL3, BIN1, BMAL1,
BRCA1, BUB1, BUB1B, CAMK2G, CAND1, CASK, CBL, CBLL1, CCDC124, CD2AP, CDC5L, CDH1, CDH10, CDH11, CDH15, CDH16, CDH17, CDH18, CDH2, CDH24, CDH3, CDH5, CDH6, CDH7, CDH8,
CDH9, CDK1, CDK2, CDK3, CDK4, CDK6, CDK7, CDK9, CDKN2A, CELF1, CHD3, CHD4, CHD7, CHEK1, CHEK2, CHUK, CKAP5, CLTC, CNKSR1, COP1, COPS2, COPS3, CPSF7, CRK, CSE1L,
CSNK1A1, CSNK1A1L, CSNK1D, CSNK1E, CSNK1G2, CSNK2A1, CSNK2A2, CTCF, CTNNB1, CTNNBL1, CTNND1, CTNND2, CTTN, CUL1, CUL2, CUL3, CUL4A, CYTH2, DAAM1, DAB2, DAXX, DAZAP1, DBNL, DHX9, DICER1,
DIXDC1, DLG3, DLG5, DLX1, DNM1, DNM2, DNMT1, DSC3, DTX3L, DVL1, DVL2, DVL3, DYRK2, DZIP1, E2F1, E2F4, E2F5, ECT2, EGFR, EGR1, EGR2, EIF2AK2, EIF2AK4, EIF2S1, EIF3A,
EIF5A, ELAVL1, ELF2, EP400, EPAS1, EPB41, EPHA2, ERBB2, ERBIN, ERF, ESRP2, ETNK2, ETS2, EWSR1, EZH2, EZR, FANCL, FARP2, FARSA, FCHSD1, FER, FERMT2, FGFR1, FGR, FHOD1,
FLT1, FNBP1, FNBP1L, FOXG1, FOXH1, FOXO1, FOXO3, FOXO4, FOXP1, FUS, FYB1, FYN, GATA2, GLIS2, GORASP1, GPS1, GRB2, GRIP1, GRSF1, GSK3A, GSK3B, GTF2E2, GTF2H1, H1-2, HCK,
HECW2, HGH1, HHEX, HIC1, HIF1A, HLTF, HMG20A, HMGB1, HNF1A, HNRNPA0, HNRNPA1, HNRNPA2B1, HNRNPA3, HNRNPAB, HNRNPC, HNRNPCL1, HNRNPD, HNRNPDL, HNRNPF, HNRNPH1, HNRNPL, HNRNPM, HNRNPR, HOXA3, HOXA9,
HOXC4, HOXC8, HSF1, HTRA2, HTT, IFRD1, IGF1R, IGF2BP1, IGF2BP2, IGF2BP3, IKBKB, IKBKE, ILF3, IQGAP1, IRF3, IRF5, IRF7, IRS1, IRS2, ITCH, ITK, ITSN1, ITSN2, JAK1, JUP,
KANK1, KAT7, KDM1A, KDR, KIFAP3, KIN, KLF5, KLF8, KMT2D, KPNA3, KPNB1, LATS1, LATS2, LCK, LEF1, LIG3, LIG4, LMO7, LRRK2, LRSAM1, LYN, MAGI1, MAGI2, MAP3K1, MAP3K5,
MAP3K7, MAP4K1, MAPK1, MAPK13, MAPK3, MAPK6, MAPK8, MAPK9, MATR3, MCM2, MCM3AP, MCM4, MCM6, MCM7, MCRS1, MDC1, MDM4, MECOM, MELK, MEOX1, MET, METAP2, MEX3B, MIDEAS, MKRN3,
MMS19, MNAT1, MPRIP, MSI2, MTA1, MTA2, MYO1E, MYO1F, MYO7A, NBN, NCBP1, NCK1, NCOA1, NCOA2, NCOA3, NCOR1, NEB, NEDD9, NEK2, NEK6, NF1, NF2, NFKB1, NFKB2, NFKBIA,
NHERF1, NHERF2, NHLRC1, NIPBL, NKX2-1, NKX2-5, NKX3-2, NLK, NMI, NOC3L, NONO, NOSTRIN, NOTCH1, NOTCH4, NSD2, NUAK2, NUCLEOLIN, NUMB, NUP153, NUP42, NUP50, NXF1, NXF3, ORC1, PABPC1,
PABPC4, PACSIN1, PACSIN2, PACSIN3, PAIP1, PAK2, PALS2, PARD3, PARD3B, PARD6A, PARP12, PAX3, PAX6, PBK, PDGFRB, PDLIM7, PDS5A, PER1, PER2, PER3, PICK1, PIK3R1, PIN1, PKP2, PKP3,
PKP4, PLEKHA7, PLK1, PML, PNKP, POT1, POU3F2, POU3F3, POU5F1, PPP1R10, PPP1R12A, PPP1R13B, PPP1R13L, PPP2R1A, PPP2R1B, PPP2R5A, PRKAA1, PRKACA, PRKCA, PRKCB, PRKCD, PRKCG, PRKD1, PRKD2, PRKDC,
PRKG1, PRKRA, PROP1, PRPF40A, PRRX1, PRRX2, PSMA1, PSMA2, PSMA3, PSMA4, PSMA5, PSMA7, PSMD1, PSMD11, PSMD2, PSMD6, PSTPIP1, PTBP1, PTK2, PTK7, PTPN13, PTPN14, PTPN3, RAD18, RAF1,
RAI14, RALY, RANBP1, RANBP2, RANBP3, RAPGEF2, RASAL2, RAVER1, RBFOX1, RBFOX2, RBM10, RBM14, RBM15, RBM23, RBM25, RBM26, RBM27, RBM39, RBM4, RBM48, RBM4B, RBMX, RBPMS, RBX1, RCHY1,
RCOR1, REST, RFWD3, RFX1, RHOXF2, RIC8A, RIPK2, RNF11, RNF14, RNF146, RNF185, RNF2, RNF20, RNF40, RNPS1, RPA1, RPA2, RPA3, RPA4, RPS2, RPS6KA5, RPS6KB1, RSPH14, RUSC1, RWDD2B,
RYK, SALL1, SASH3, SATB1, SAV1, SBK1, SCAF4, SCRIB, SF3A2, SF3B1, SFPQ, SGK1, SH3BP4, SH3GL2, SH3GLB1, SH3KBP1, SHANK1, SHANK2, SHC1, SHPRH, SIX3, SKAP1, SMAD1, SMAD2, SMAD3,
SMAD4, SMAD5, SMAD6, SMAD7, SMAD9, SMARCA5, SMARCC2, SMURF1, SMURF2, SNIP1, SNRNP70, SNX9, SORBS1, SORBS3, SOX10, SOX12, SOX17, SOX2, SOX6, SP1, SPTAN1, SPTBN1, SPTBN2, SRBD1, SRC,
SRPK1, SSB, STAU1, STAU2, STK3, STK35, STK39, STRBP, SUZ12, SYK, SYMPK, SYNCRIP, TAB2, TAF15, TAOK1, TARBP2, TARDBP, TAX1BP3, TBK1, TBP, TCERG1, TCF7, TCF7L1, TCF7L2, TERF1,
TERF2IP, TEX10, TGFBR1, TGFBR2, TIAL1, TIAM1, TIAM2, TIFA, TNIK, TNKS, TNRC6B, TNS2, TNS3, TP53BP2, TRAF2, TRAF3, TRAF5, TRAF6, TRIM21, TRIM25, TRIM27, TRIM28, TRIM33, TRIM46, TRIM55,
TRIP10, TRIP12, TRRAP, TSSK3, TTK, TYK2, U2AF2, U2SURP, UBE2A, UBE2B, UBE2D1, UBE2D2, UBE2D3, UBE2I, UBE2L3, UBE2Z, UBQLN2, UHRF2, UNC45A, USP9X, USP9Y, VAV1, WAPL, WAS, WASL,
WBP4, WDHD1, WNK1, WWOX, WWP1, WWTR1, XIAP, XPO1, XPO5, YAP1, YBX1, YES1, YY1, ZBTB16, ZBTB25, ZBTB33, ZBTB48, ZDHHC17, ZEB2, ZFPM2, ZFR, ZGPAT, ZHX1, ZHX2, ZHX3,
ZMYND11, ZNF106, ZNF165, ZNF227, ZNF250, ZNF263, ZNF33B, ZNF346, ZNF423, ZNF521, ZNF638, ZNF8, ZNF827, ZRANB1
